Organism: Mus musculus
Source: miEAA, MNDR mature

microRNAs (18):
- mmu-miR-590-5p
- mmu-miR-26a-5p
- mmu-miR-16-5p
- mmu-miR-92a-3p
- mmu-miR-590-3p
- mmu-miR-214-3p
- mmu-miR-19b-3p
- mmu-miR-223-3p
- mmu-miR-33-5p
- mmu-miR-124-3p
- mmu-miR-142a-5p
- mmu-miR-30e-5p
- mmu-miR-24-3p
- mmu-miR-145a-5p
- mmu-miR-494-3p
- mmu-miR-155-5p
- mmu-miR-143-3p
- mmu-miR-302a-3p

microRNA set: atherosclerosis
